Disease: Pelger-Huet anomaly
Species: Xenopus laevis
Database: Alliance of Genome Resources disease annotations
Description: A hematopoietic system disease characterized by white blood cells with unusually shaped nuclei that has material basis in heterozygous mutation in LBR on chromosome 1q42.12.
Identifier: DOID:9631
Synonyms: ovoid neutrophil nuclei, developmental delay, epilepsy and skeletal abnormalities; Pelger-Huet nuclear anomaly; Pelger-Huët anomaly; Pelger-Huët nuclear anomaly; PHA; pseudo Pelger-Huet anomaly
Parent terms: is a autosomal dominant disease; is a leukocyte disease
Evidence codes: IEA electronic annotation

Associated genes (2):
- lbr.L (lamin B receptor L homeolog): implicated via orthology, IEA based on LBR (Hsa)
- lbr.S (lamin B receptor S homeolog): implicated via orthology, IEA based on LBR (Hsa)
